Organism: Homo sapiens
Source: Orphanet rare diseases and associated genes

Associated genes (1):
- MPV17 (mitochondrial inner membrane protein MPV17): disease-causing germline mutation(s), PMID:22593919

Disease: Navajo neurohepatopathy
A rare, life-threatening, mitochondrial DNA depletion syndrome disease characterized by severe, progressive sensorimotor neuropathy associated with corneal ulceration, scarring or anesthesia, acral mutilation, metabolic and immunologic derangement, and hepatopathy (which can manifest with fulminant hepatic failure, a Reye-like syndrome or indolent progression to liver cirrhosis, depending on clinical form involved), present in the Navajo Native American population. Clinical presentation includes failure to thrive, distal limb weakness with reduced sensation, limb contractures with loss of function, areflexia, recurrent metabolic acidosis with intercurrent illness, immunologic anomalies manifesting with severe systemic infections, and sexual infantilism.
Identifier: ORPHA:255229
Parent terms: is a Mitochondrial DNA depletion syndrome, hepatocerebral form; is a Neurometabolic disease
